Organism: Sus scrofa
Source: Gene Ontology annotations
Aspect: biological process
Further genes annotated only to more specific terms: 662
Evidence codes: IEA electronic annotation

Genes annotated directly: involved in, IEA (13):
- BMPR2 (bone morphogenetic protein receptor type 2)
- ZBTB16 (zinc finger and BTB domain containing 16)
- PIK3CD (phosphatidylinositol-4,5-bisphosphate 3-kinase catalytic subunit delta)
- BMP2 (bone morphogenetic protein 2)
- LIF (LIF interleukin 6 family cytokine)
- IL34 (interleukin 34)
- SFRP1 (secreted frizzled related protein 1)
- RUNX1 (RUNX family transcription factor 1)
- BMP7 (bone morphogenetic protein 7)
- TNN (tenascin N)
- QKI (QKI, KH domain containing RNA binding)
- ADD1 (adducin 1)
- CCN1 (cellular communication network factor 1)

GO term: regulation of multicellular organismal development
Any process that modulates the frequency, rate or extent of multicellular organismal development.
Identifier: GO:2000026
Parent terms: is a regulation of developmental process; is a regulation of multicellular organismal process
Regulates: regulates multicellular organism development
Child terms with annotated genes: regulation of epithelial cell differentiation (82); regulation of skeletal muscle tissue regeneration (6); regulation of embryonic development (36); regulation of hair follicle development (11); regulation of nervous system development (172); regulation of heart growth (17); regulation of cartilage development (27); regulation of biomineral tissue development (57); regulation of vasculature development (166); regulation of bone development (3); regulation of lactation (1); regulation of hemopoiesis (189); regulation of epithelial tube formation (5); regulation of female gonad development (4)
